# MP_ABNORMAL_MOUNTING_BEHAVIOR

Organism: Mus musculus
Source: MSigDB 2026.2.Mm, Mammalian Phenotype Ontology

any anomaly in the behavior during which a male typically climbs onto a female adopting a position that facilitates copulation; in mammals, mounting usually consists of a male's standing on his hindlegs and grasping a female's flanks from behind

Members (6):
- Chrm2 (cholinergic receptor, muscarinic 2, cardiac)
- Cyp19a1 (cytochrome P450, family 19, subfamily a, polypeptide 1)
- Dmrta1 (doublesex and mab-3 related transcription factor like family A1)
- Esr2 (estrogen receptor 2 (beta))
- Fos (Fos proto-oncogene, AP-1 transcription factor subunit)
- Oprm1 (opioid receptor, mu 1)

Exact source: MP:0031629
